GO term: protein-glucosylgalactosylhydroxylysine glucosidase activity
Species: Sus scrofa
Database: Gene Ontology annotations
Description: Catalysis of the reaction: H2O + protein alpha-D-glucosyl-1,2-beta-D-galactosyl-L-hydroxylysine = protein beta-D-galactosyl-L-hydroxylysine + beta-D-glucose. The enzyme specifically hydrolyzes glucose from alpha-D-glucosyl- (1->2)-beta-D-galactosyl disaccharide units that are linked to hydroxylysine residues of collagen and collagen-like proteins.
Identifier: GO:0047402
Parent terms: is a glucosidase activity; is a catalytic activity, acting on a protein
Aspect: molecular function
Evidence codes: IBA biological aspect of ancestor; IEA electronic annotation

Genes annotated directly (1):
- PGGHG (protein-glucosylgalactosylhydroxylysine glucosidase): enables, IEA; IBA
